Phenotype: presumptive atrium heart tube
Species: Danio rerio
Database: ZFIN single-gene phenotypes, by affected structure or process
Description: Multi-tissue structure that is part of the heart tube and will become the cardiac atrium.
Identifier: ZFA:0001718
Parent terms: is a anatomical entity; is a multi-tissue structure; part of heart tube
Aspect: zebrafish anatomy

Genes whose perturbation gives this phenotype (10):
- apc (APC regulator of WNT signaling pathway): (mislocalised radially) apc<hu745/hu745> ZDB-PUB-090106-17
- ezh2 (enhancer of zeste 2 polycomb repressive complex 2 subunit): (anatomical region mislocalised) ezh2<hu5670/hu5670>; twu34Tg ZDB-PUB-160506-10
- foxc1a (forkhead box C1a): (increased size) foxc1a<nju19/nju19> ZDB-PUB-171123-5; (increased distribution) foxc1a<nju19/nju19> ZDB-PUB-171123-5; (increased amount) foxc1a<nju19/nju19> ZDB-PUB-171123-5
- hapln1a (hyaluronan and proteoglycan link protein 1a): (increased curvature) hapln1a<sh580/sh580>; s974Tg/s974Tg; sh511Tg/sh511Tg ZDB-PUB-210223-10; (decreased size) hapln1a<sh580/sh580>; s974Tg/s974Tg; sh511Tg/sh511Tg ZDB-PUB-210223-10; (spatial pattern) hapln1a<sh611/sh611> ZDB-PUB-210223-10; 1 more
- irx4a (iroquois homeobox 4a): (increased size) WT + MO5-irx4a ZDB-PUB-090106-31
- ldb3a (LIM domain binding 3a): (elongated) WT + MO1-ldb3a ZDB-PUB-060921-23
- mef2cb (myocyte enhancer factor 2cb): (decreased volume) WT + MO2-mef2cb ZDB-PUB-120706-11
- nkx2-5 (NK2 homeobox 5): (increased distribution) nkx2.5<vu179/vu179> ZDB-PUB-180124-10; (spatial pattern) nkx2.5<vu179/vu179> ZDB-PUB-180124-10
- pdgfra (platelet-derived growth factor receptor, alpha polypeptide): (distended) pdgfra<smh1300Gt/smh1300Gt> (TU) ZDB-PUB-170209-18; (increased width) pdgfra<smh1300Gt/smh1300Gt> (TU) ZDB-PUB-170209-18
- smarcc1a (SWI/SNF related BAF chromatin remodeling complex subunit C1a): (cell decreased amount) smarcc1a<sk29/sk29>; sd12Tg/sd12Tg ZDB-PUB-230422-49
